Organism: Drosophila melanogaster
Source: Alliance of Genome Resources curated wild-type expression

Genes expressed here (1):
- dpr10 (defective proboscis extension response 10): (embryonic stage 17, in situ reporter) PMID:30714906; (embryonic stage 16, in situ reporter) PMID:30714906

Further genes annotated to more specific terms (14):
- ap (apterous)
- bon (bonus)
- Con (Connectin)
- htl (heartless)
- ko (knockout)
- Kr (Kruppel)
- Mp20 (Muscle protein 20)
- mspo (M-spondin)
- mtSSB (mitochondrial single stranded DNA-binding protein)
- nau (nautilus)
- Pax (Paxillin)
- Poxm (Pox meso)
- sd (scalloped)
- slou (slouch)

Structure: ventral acute muscle 2
Second-most dorsal of the ventral acute muscles. A muscle referred to as ventral acute muscle 2 is found in each of segments A1 to A7 (Bate, 1993). This muscle is attached to the posterior intrasegmental apodeme (ina2) of its segment (Campos-Ortega and Hartenstein, 1997).
Identifier: FBbt:00059142
Synonyms: abdominal ventral acute muscle 2; muscle 27; muscle 27 - ventro-lateral external oblique; VA2; VA2 muscle; ventral superficial 3
Parent terms: is a A1-7 ventral acute muscle
Child terms with annotated genes: abdominal 1 ventral acute muscle 2 (5); abdominal 2 ventral acute muscle 2 (3); abdominal 7 ventral acute muscle 2 (5); muscle cell of ventral acute muscle 2 (14)
